Organism: Rattus norvegicus
Source: Gene Ontology annotations
Aspect: biological process
Evidence codes: IDA direct assay

Genes annotated directly (1):
- Slc38a3 (solute carrier family 38, member 3): involved in, IDA PMID:17148440

GO term: positive regulation of glutamine transport
Any process that activates or increases the frequency, rate or extent of glutamine transport.
Identifier: GO:2000487
Parent terms: is a positive regulation of organic acid transport; is a positive regulation of amino acid transport; is a regulation of glutamine transport
Regulates: positively regulates L-glutamine transport
